Organism: Homo sapiens
Source: Harmonizome dataset GO Biological Process Annotations 2025
Set type: biological process
Association: gene-biological process associations from curated gene annotations
Measurement: association by literature curation

Genes (17):
PIWIL1, PSME4, AGFG2, SYCP3, TNP1, TNP2, AGFG1, SRPK1, BRDT, RNF8, H1-7, H2BC1, EPC1, PYGO1, PYGO2, CHD6, TSSK6

Gene set: spermatid nucleus differentiation
The specialization of the spermatid nucleus during the development of a spermatid into a mature male gamete competent for fertilization. (Gene Ontology, GO_0007289)
Link: http://amigo.geneontology.org/amigo/term/GO:0007289
